Organism: Homo sapiens
Source: Enrichr library DGIdb Drug Targets 2024
Set type: protein targets of a drug or compound
Resource: https://dgidb.org/

Genes (13):
- PTH (parathyroid hormone)
- CYP2C9 (cytochrome P450 family 2 subfamily C member 9)
- CYP3A4 (cytochrome P450 family 3 subfamily A member 4)
- GRP (gastrin releasing peptide)
- F8 (coagulation factor VIII)
- CYP1A2 (cytochrome P450 family 1 subfamily A member 2)
- HRH2 (histamine receptor H2)
- HSPA4 (heat shock protein family A (Hsp70) member 4)
- ABCB1 (ATP binding cassette subfamily B member 1)
- CYP2D6 (cytochrome P450 family 2 subfamily D member 6 (gene/pseudogene))
- EHMT2 (euchromatic histone lysine methyltransferase 2)
- CALCA (calcitonin related polypeptide alpha)
- CYP2C19 (cytochrome P450 family 2 subfamily C member 19)

Gene list: RANITIDINE
